# hypoxanthine catabolic process

Organism: Gallus gallus
Source: Gene Ontology annotations
Aspect: biological process
Evidence codes: IEA electronic annotation

The chemical reactions and pathways resulting in the breakdown of hypoxanthine, 6-hydroxy purine, an intermediate in the degradation of adenylate. Its ribonucleoside is known as inosine and its ribonucleotide as inosinate.

Genes annotated directly (1):
- XDH (xanthine dehydrogenase): involved in, IEA

Identifier: GO:0009114
Synonyms: hypoxanthine breakdown; hypoxanthine catabolism; hypoxanthine degradation
Parent terms: is a purine nucleobase catabolic process; is a hypoxanthine metabolic process
